Acne Vulgaris
Homo sapiens, Harmonizome dataset HuGE Navigator Gene-Phenotype Associations

A sebaceous gland disease characterized by areas of blackheads, whiteheads, pimples, greasy skin, and possibly scarring. (Human Disease Ontology, DOID_6543)

Set type: phenotype
Association: gene-phenotype associations by automated GWAS curation
Measurement: genetic association by text-mining

Genes (22):
AR, CSF2, CYP17A1, CYP21A2, FLG, FSHB, HSD17B3, HSD3B1, IGF1, IL10, IL1A, IL1RN, IL4, IL4R, MC5R, MYC, RARA, TLR2, TLR4, TNF, TNFRSF10A, TNFRSF1B
